Mandibulofacial Dysostosis
Homo sapiens, DisGeNET, all sources

UMLS: C0242387
Class: Disease or Syndrome

Score 0.3 or more (4):
- TCOF1 (treacle ribosome biogenesis factor 1)
- POLR1C (RNA polymerase I and III subunit C)
- EDNRA (endothelin receptor type A)
- POLR1D (RNA polymerase I and III subunit D)

Score 0.1 to 0.3 (1):
EFTUD2

Score below 0.1, mostly text-mined (37):
TP53, SPARC, NDST1, PARP1, ANXA6, CAMK2A, COL11A2, CRP, CSNK2A1, FGFR4, NR3C1, HIF1A, HOXD@, IL1A, IL1B, IL13, PCNA, PITX1, QDPR, RPS14, RPS19, SLC6A7, TCEA1, PRDX2, TNF,
CNBP, CUL3, DDX21, NOLC1, NOG, WDR43, POLR1A, ERGIC2, CHD7, POLR1B, KBTBD8, SF3B2
